Organism: Caenorhabditis elegans
Source: WormEnrichr library GO Biological Process 2018
Set type: genes annotated to a Gene Ontology biological process

Genes (27):
- lin-53 (putative histone-binding protein lin-53)
- sup-37 (C2H2-type domain-containing protein)
- mig-5 (Segment polarity protein dishevelled homolog mig-5)
- src-1 (Tyrosine protein-kinase src-1)
- apr-1 (Adenomatous polyposis coli protein;Adenomatous polyposis coli protein-related protein 1)
- sup-36 (SUPpressor)
- mom-2 (Protein mom-2)
- lin-36 (Protein lin-36)
- efl-1 (E2F/DP family winged-helix DNA-binding domain-containing protein)
- mom-4 (Mitogen-activated protein kinase kinase kinase mom-4)
- mom-1 (Protein-serine O-palmitoleoyltransferase porcupine)
- hda-1 (Histone deacetylase 1)
- let-413 (PDZ domain-containing protein;Protein Scribble homolog let-413)
- mom-5 (Protein mom-5)
- rsa-2 (Regulator of spindle assembly protein 2)
- skn-1 (BZIP domain-containing protein;Protein skinhead-1)
- let-418 (Protein let-418)
- mes-1 (Protein mes-1)
- ubc-18 (Ubiquitin-conjugating enzyme E2 ubc-18)
- dsh-2 (DiSHevelled related)
- pha-1 (F-box domain-containing protein;FTH domain-containing protein)
- umps-1 (Orotidine 5'-phosphate decarboxylase)
- lin-37 (uncharacterized protein)
- lin-35 (Retinoblastoma-like protein homolog lin-35)
- sys-1 (Beta-catenin homolog sys-1)
- mig-14 (Protein wntless homolog)
- lin-59 (putative histone-lysine N-methyltransferase lin-59)

Set: embryonic digestive tract development (GO:0048566)
